GO term: carbon-oxygen lyase activity, acting on phosphates
Species: Aspergillus nidulans FGSC A4
Database: Gene Ontology annotations
Description: Catalysis of the cleavage of a carbon-oxygen bond by elimination of a phosphate.
Identifier: GO:0016838
Parent terms: is a carbon-oxygen lyase activity
Child terms with annotated genes: 3-dehydroquinate synthase activity (2); chorismate synthase activity (1); threonine synthase activity (1); terpene synthase activity (4); ent-pimara-8(14),15-diene synthase activity (1)
Aspect: molecular function
Evidence codes: IEA electronic annotation

Genes annotated directly: enables, IEA (4):
- ANIA_01594 (uncharacterized protein)
- ANIA_02580 (uncharacterized protein)
- ANIA_05359 (uncharacterized protein)
- ANIA_09314 (terpene synthase family protein)

Further genes annotated to more specific terms (6):
- ANIA_03277 (uncharacterized protein)
- ANIA_03031 (threonine synthase THR4)
- ANIA_06403 (sedoheptulose 7-phosphate cyclase)
- ANIA_03252 (uncharacterized protein)
- aromA
- ANIA_05731 (bifunctional chorismate synthase/riboflavin reductase)
